GO term: inositol 1,4,5-trisphosphate-gated calcium channel activity
Species: Rattus norvegicus
Database: Gene Ontology annotations
Description: Enables the transmembrane transfer of a calcium ion by a channel that opens when inositol 1,4,5-trisphosphate (IP3) has been bound by the channel complex or one of its constituent parts.
Identifier: GO:0005220
Synonyms: inositol 1,4,5-trisphosphate-sensitive calcium-release channel activity; inositol-1,4,5-trisphosphate receptor activity; InsP3 receptor; IP3 receptor activity
Parent terms: is a intracellularly gated calcium channel activity
Child terms with annotated genes: inositol 1,4,5-trisphosphate receptor activity involved in regulation of postsynaptic cytosolic calcium levels (1)
Aspect: molecular function
Evidence codes: IBA biological aspect of ancestor; IDA direct assay; IEA electronic annotation; IMP mutant phenotype; ISO sequence orthology; ISS sequence or structural similarity; TAS traceable author statement

Genes annotated directly (3):
- Itpr1 (inositol 1,4,5-trisphosphate receptor, type 1): enables, IDA PMID:15533917; IDA PMID:19036964; IDA PMID:22547632; IEA; 3 more
- Itpr2 (inositol 1,4,5-trisphosphate receptor, type 2): enables, IDA PMID:10620513; IDA PMID:10969001; IDA PMID:15533917; IDA PMID:22547632; 5 more
- Itpr3 (inositol 1,4,5-trisphosphate receptor, type 3): enables, IDA PMID:10694253; TAS PMID:11788349; IDA PMID:15533917; IDA PMID:17320950; 5 more
